# GO0034747 axin apc beta catenin gsk3b complex

Organism: Homo sapiens
Source: miEAA, miRWalk GO mature

microRNAs (36):
hsa-miR-1-3p, hsa-miR-214-3p, hsa-miR-106b-5p, hsa-miR-615-3p, hsa-miR-124-3p, hsa-miR-331-3p, hsa-miR-215-5p, hsa-miR-320a-3p, hsa-miR-200a-3p, hsa-miR-769-3p, hsa-miR-877-3p, hsa-miR-29b-3p, hsa-miR-27a-3p, hsa-miR-148a-3p, hsa-miR-1226-3p, hsa-miR-744-5p, hsa-miR-16-5p, hsa-miR-30a-5p, hsa-miR-425-5p, hsa-miR-221-3p, hsa-miR-135a-5p, hsa-miR-210-3p, hsa-miR-186-5p, hsa-miR-103a-3p, hsa-miR-21-5p,
hsa-miR-155-5p, hsa-miR-192-5p, hsa-miR-532-3p, hsa-miR-92a-3p, hsa-miR-320c, hsa-miR-26a-5p, hsa-miR-30c-5p, hsa-miR-484, hsa-miR-34a-5p, hsa-miR-335-5p, hsa-miR-135b-5p
